GO term: peptide receptor activity
Species: Dictyostelium discoideum
Database: Gene Ontology annotations
Description: Combining with an extracellular or intracellular peptide to initiate a change in cell activity.
Identifier: GO:0001653
Parent terms: is a signaling receptor activity
Child terms with annotated genes: opioid growth factor receptor activity (1)
Aspect: molecular function
Evidence codes: IBA biological aspect of ancestor

Genes annotated directly (2):
- acgA (adenylate cyclase): enables, IBA
- gcA (guanylyl cyclase): enables, IBA

Further genes annotated to more specific terms (1):
DDB_G0293884
